Organism: Mus musculus
Source: Alliance of Genome Resources curated wild-type expression (part 1 of 2)
Aspect: anatomical structure

Genes expressed here (1106):
- 4930529C04Rik: (TS23, RNA in situ)
- 4930555K19Rik (RIKEN cDNA 4930555K19 gene): (TS23, RNA in situ)
- A630001G21Rik: (TS23, RNA in situ)
- Aatf: (TS23, RNA in situ)
- Ablim1: (TS23, RNA in situ)
- Abt1: (TS23, RNA in situ)
- Abtb3: (TS23, RNA in situ)
- Acadm: (TS23, RNA in situ)
- Adgrb1: (TS23, RNA in situ)
- Adipor1: (TS23, RNA in situ)
- Adrm1: (TS23, RNA in situ)
- Aebp2 (AE binding protein 2): (TS23, RNA in situ)
- Afdn: (TS23, RNA in situ)
- Aff3: (TS23, RNA in situ)
- Aff4: (TS23, RNA in situ)
- Aggf1: (TS23, RNA in situ)
- Ahnak: (TS23, RNA in situ)
- Ahr: (TS23, RNA in situ)
- Aimp1 (aminoacyl tRNA synthetase complex-interacting multifunctional protein 1): (TS23, RNA in situ)
- Akap10: (TS23, RNA in situ)
- Akna: (TS23, RNA in situ)
- Akt1: (TS23, RNA in situ)
- Akt2: (TS23, RNA in situ)
- Alcam: (TS23, RNA in situ)
- Alx3: (TS23, RNA in situ)
- Amfr (autocrine motility factor receptor): (TS23, RNA in situ)
- Ankrd40: (TS23, RNA in situ)
- Anxa8: (TS23, RNA in situ)
- Apc: (TS23, RNA in situ)
- Ar (androgen receptor): (TS23, RNA in situ)
- Araf: (TS23, RNA in situ)
- Arcn1: (TS23, RNA in situ)
- Arf1: (TS23, RNA in situ)
- Arfgap2: (TS23, RNA in situ)
- Arhgef12: (TS23, RNA in situ)
- Arid2: (TS23, RNA in situ)
- Arid3a: (TS23, RNA in situ)
- Arid5b: (TS23, RNA in situ)
- Arrb1: (TS23, RNA in situ)
- Arsa: (TS23, RNA in situ)
- Ascl2: (TS23, RNA in situ)
- Ascl5: (TS23, RNA in situ)
- Atf4: (TS23, RNA in situ)
- Atf6b: (TS23, RNA in situ)
- Atf7: (TS23, RNA in situ)
- Atoh8: (TS23, RNA in situ)
- Atp1a1: (TS23, RNA in situ)
- Atp6v0e2: (TS23, RNA in situ)
- Atxn1: (TS23, RNA in situ)
- Axin2: (TS23, RNA in situ)
- Axl: (TS23, RNA in situ)
- Bambi: (TS23, RNA in situ)
- Batf3: (TS23, RNA in situ)
- Bax (BCL2-associated X protein): (TS23, RNA in situ)
- Baz1b: (TS23, RNA in situ)
- Baz2a: (TS23, RNA in situ)
- Bbx: (TS23, RNA in situ)
- Bcl11a: (TS23, RNA in situ)
- Bcl3: (TS23, RNA in situ)
- Bcl6: (TS23, RNA in situ)
- Bclaf1: (TS23, RNA in situ)
- Bfar: (TS23, RNA in situ)
- Bhlha9: (TS23, RNA in situ)
- Bhlhe40: (TS23, RNA in situ)
- Birc3: (TS23, RNA in situ)
- Birc5 (baculoviral IAP repeat-containing 5): (TS23, RNA in situ)
- Birc6: (TS23, RNA in situ)
- Bmi1: (TS23, RNA in situ)
- Bmp1: (TS23, RNA in situ)
- Bmp7: (TS23, RNA in situ)
- Bmper: (TS23, RNA in situ)
- Bmpr1a: (TS23, RNA in situ)
- Bmpr1b: (TS23, RNA in situ)
- Boc: (TS23, RNA in situ)
- Bop1: (TS23, RNA in situ)
- Bptf: (TS23, RNA in situ)
- Brd3: (TS23, RNA in situ)
- Brd7: (TS23, RNA in situ)
- Brd8: (TS23, RNA in situ)
- Brd9: (TS23, RNA in situ)
- Bspry: (TS23, RNA in situ)
- Btaf1: (TS23, RNA in situ)
- Btbd7: (TS23, RNA in situ)
- Btf3: (TS23, RNA in situ)
- Btn1a1 (butyrophilin, subfamily 1, member A1): (TS23, RNA in situ)
- Bub1b: (TS23, RNA in situ)
- Bud31: (TS23, RNA in situ)
- Bzw2: (TS23, RNA in situ)
- C1qtnf12: (TS23, RNA in situ)
- Ca2: (TS23, RNA in situ)
- Cacna1c: (TS23, RNA in situ)
- Cacna1d: (TS23, RNA in situ)
- Cacna2d2: (TS23, RNA in situ)
- Cacng7: (TS23, RNA in situ)
- Cacybp: (TS23, RNA in situ)
- Calcb: (TS23, RNA in situ)
- Camk2g: (TS23, RNA in situ)
- Cand1: (TS23, RNA in situ)
- Capn15: (TS23, RNA in situ)
- Cavin1: (TS23, RNA in situ)
- Cbfa2t2: (TS23, RNA in situ)
- Cbfa2t3: (TS23, RNA in situ)
- Cblc: (TS23, RNA in situ)
- Ccl4: (TS23, RNA in situ)
- Ccn4: (TS23, RNA in situ)
- Ccnd1 (cyclin D1): (TS23, RNA in situ)
- Ccnd2: (TS23, RNA in situ)
- Cdc42 (cell division cycle 42): (TS23, RNA in situ)
- Cdh1: (TS23, RNA in situ)
- Cdon: (TS23, RNA in situ)
- Cebpa: (TS23, RNA in situ)
- Cebpb: (TS23, RNA in situ)
- Celsr2: (TS23, RNA in situ)
- Cers5: (TS23, RNA in situ)
- Cers6: (TS23, RNA in situ)
- Cgrrf1: (TS23, RNA in situ)
- Champ1: (TS23, RNA in situ)
- Chd1l: (TS23, RNA in situ)
- Chd3: (TS23, RNA in situ)
- Chd8: (TS23, RNA in situ)
- Chp1: (TS23, RNA in situ)
- Chrna4: (TS23, RNA in situ)
- Chrnb2: (TS23, RNA in situ)
- Chst2: (TS23, RNA in situ)
- Ciao1: (TS23, RNA in situ)
- Cic: (TS23, RNA in situ)
- Cirsr: (TS23, RNA in situ)
- Ciz1: (TS23, RNA in situ)
- Cldn5: (TS23, RNA in situ)
- Clip3: (TS23, RNA in situ)
- Cnbp: (TS23, RNA in situ)
- Cnot2: (TS23, RNA in situ)
- Cnot6l: (TS23, RNA in situ)
- Cog2: (TS23, RNA in situ)
- Col18a1: (TS23, RNA in situ)
- Col1a2 (collagen, type I, alpha 2): (TS23, RNA in situ)
- Col3a1: (TS23, RNA in situ)
- Commd3: (TS23, RNA in situ)
- Cop1: (TS23, RNA in situ)
- Cops2: (TS23, RNA in situ)
- Cops3: (TS23, RNA in situ)
- Cpq: (TS23, RNA in situ)
- Cr1l: (TS23, RNA in situ)
- Crat: (TS23, RNA in situ)
- Creb1: (TS23, RNA in situ)
- Creb3l1: (TS23, RNA in situ)
- Creb3l2: (TS23, RNA in situ)
- Creb3l3: (TS23, RNA in situ)
- Crip1: (TS23, RNA in situ)
- Crip2 (cysteine rich protein 2): (TS23, RNA in situ)
- Crk: (TS23, RNA in situ)
- Crlf3: (TS23, RNA in situ)
- Csf1r: (TS23, RNA in situ)
- Csnk1d: (TS23, RNA in situ)
- Csnk1e: (TS23, RNA in situ)
- Csnk1g2: (TS23, RNA in situ)
- Csnk2a2: (TS23, RNA in situ)
- Csnk2b: (TS23, RNA in situ)
- Csrp1: (TS23, RNA in situ)
- Csrp2: (TS23, RNA in situ)
- Ctdsp2: (TS23, RNA in situ)
- Ctnnbip1: (TS23, RNA in situ)
- Ctsd: (TS23, RNA in situ)
- Ctsh (cathepsin H): (TS23, RNA in situ)
- Cul5: (TS23, RNA in situ)
- Cux1: (TS23, RNA in situ)
- Cux2: (TS23, RNA in situ)
- Cx3cl1: (TS23, RNA in situ)
- Cx3cr1: (TS23, RNA in situ)
- Cxcl12: (TS23, RNA in situ)
- Cxcl16: (TS23, RNA in situ)
- Cyba: (TS23, RNA in situ)
- D17H6S56E-5: (TS23, RNA in situ)
- Daam1 (dishevelled associated activator of morphogenesis 1): (TS23, RNA in situ)
- Daam2: (TS23, RNA in situ)
- Dad1: (TS23, RNA in situ)
- Daxx: (TS23, RNA in situ)
- Dbp (D site albumin promoter binding protein): (TS23, RNA in situ)
- Dcp1a: (TS23, RNA in situ)
- Dcun1d1: (TS23, RNA in situ)
- Dcun1d3: (TS23, RNA in situ)
- Dcun1d4: (TS23, RNA in situ)
- Dcun1d5: (TS23, RNA in situ)
- Ddr1: (TS23, RNA in situ)
- Dido1: (TS23, RNA in situ)
- Dlx1: (TS23, RNA in situ)
- Dlx2: (TS23, RNA in situ)
- Dlx3 (distal-less homeobox 3): (TS23, RNA in situ)
- Dmrt3 (doublesex and mab-3 related transcription factor 3): (TS23, RNA in situ)
- Dmrta1: (TS23, RNA in situ)
- Dnajc21 (DnaJ heat shock protein family (Hsp40) member C21): (TS23, RNA in situ)
- Dpf1: (TS23, RNA in situ)
- Dpf3: (TS23, RNA in situ)
- Drap1: (TS23, RNA in situ)
- Dtna: (TS23, RNA in situ)
- Dtx1: (TS23, RNA in situ)
- Dtx3l: (TS23, RNA in situ)
- Dtx4: (TS23, RNA in situ)
- Dusp6: (TS23, RNA in situ)
- Dvl3 (dishevelled segment polarity protein 3): (TS23, RNA in situ)
- E2f4: (TS23, RNA in situ)
- E2f5 (E2F transcription factor 5): (TS23, RNA in situ)
- E2f6: (TS23, RNA in situ)
- E2f7: (TS23, RNA in situ)
- Ebf4: (TS23, RNA in situ)
- Ecd: (TS23, RNA in situ)
- Ednra: (TS23, RNA in situ)
- Eea1: (TS23, RNA in situ)
- Efna4: (TS23, RNA in situ)
- Efnb1: (TS23, RNA in situ)
- Efnb3: (TS23, RNA in situ)
- Egfr: (TS23, RNA in situ)
- Egln1: (TS23, RNA in situ)
- Egr1: (TS23, RNA in situ)
- Egr3: (TS23, RNA in situ)
- Egr4: (TS23, RNA in situ)
- Ehf: (TS23, RNA in situ)
- Eif2b2: (TS23, RNA in situ)
- Eif4h: (TS23, RNA in situ)
- Elf3: (TS23, RNA in situ)
- Elk1: (TS23, RNA in situ)
- Elk3: (TS23, RNA in situ)
- Elk4 (ETS transcription factor ELK4): (TS23, RNA in situ)
- Eloa: (TS23, RNA in situ)
- Elovl6: (TS23, RNA in situ)
- Elp5: (TS23, RNA in situ)
- Ensa: (TS23, RNA in situ)
- Epas1: (TS23, RNA in situ)
- Epha1: (TS23, RNA in situ)
- Epha3: (TS23, RNA in situ)
- Ephb4: (TS23, RNA in situ)
- Erbb2: (TS23, RNA in situ)
- Ercc6: (TS23, RNA in situ)
- Erf: (TS23, RNA in situ)
- Esr2 (estrogen receptor 2 (beta)): (TS23, RNA in situ)
- Esrp2: (TS23, RNA in situ)
- Esx1: (TS23, RNA in situ)
- Ets2: (TS23, RNA in situ)
- Etv3 (ets variant 3): (TS23, RNA in situ)
- Etv4: (TS23, RNA in situ)
- Etv6: (TS23, RNA in situ)
- Exoc2: (TS23, RNA in situ)
- Ezh2: (TS23, RNA in situ)
- Fas: (TS23, RNA in situ)
- Fblim1: (TS23, RNA in situ)
- Fbxl19: (TS23, RNA in situ)
- Fbxo11: (TS23, RNA in situ)
- Fbxw7: (TS23, RNA in situ)
- Fcgrt: (TS23, RNA in situ)
- Ferd3l (Fer3 like bHLH transcription factor): (TS23, RNA in situ)
- Fgd5: (TS23, RNA in situ)
- Fgf3: (TS23, RNA in situ)
- Fgf9: (TS23, RNA in situ)
- Fgfr1 (fibroblast growth factor receptor 1): (TS23, RNA in situ)
- Fiz1: (TS23, RNA in situ)
- Flii: (TS23, RNA in situ)
- Fosl2: (TS23, RNA in situ)
- Foxc1: (TS23, RNA in situ)
- Foxj1: (TS23, RNA in situ)
- Foxj3: (TS23, RNA in situ)
- Foxk2: (TS23, RNA in situ)
- Foxm1: (TS23, RNA in situ)
- Foxn2: (TS23, RNA in situ)
- Foxo3: (TS23, RNA in situ)
- Foxo4: (TS23, RNA in situ)
- Foxp1: (TS23, RNA in situ)
- Foxp4 (forkhead box P4): (TS23, RNA in situ)
- Fus (fused in sarcoma): (TS23, RNA in situ)
- Fzd10: (TS23, RNA in situ)
- Fzd2: (TS23, RNA in situ)
- Fzd6: (TS23, RNA in situ)
- Gabra4: (TS23, RNA in situ)
- Gas2: (TS23, RNA in situ)
- Gata2: (TS23, RNA in situ)
- Gatad2b: (TS23, RNA in situ)
- Gatm: (TS23, RNA in situ)
- Gfra1: (TS23, RNA in situ)
- Git2: (TS23, RNA in situ)
- Gli2: (TS23, RNA in situ)
- Glis1: (TS23, RNA in situ)
- Glmn: (TS23, RNA in situ)
- Gmeb1: (TS23, RNA in situ)
- Gna11: (TS23, RNA in situ)
- Gnai2: (TS23, RNA in situ)
- Gnao1: (TS23, RNA in situ)
- Gnb5: (TS23, RNA in situ)
- Gpc3: (TS23, RNA in situ)
- Gpr88 (G-protein coupled receptor 88): (TS23, RNA in situ)
- Grb2: (TS23, RNA in situ)
- Greb1: (TS23, RNA in situ)
- Grhl1: (TS23, RNA in situ)
- Grhl2: (TS23, RNA in situ)
- Grik1: (TS23, RNA in situ)
- Grik5: (TS23, RNA in situ)
- Grin2c: (TS23, RNA in situ)
- Grina: (TS23, RNA in situ)
- Grm7: (TS23, RNA in situ)
- Gsc (goosecoid homeobox): (TS23, RNA in situ)
- Gsc2 (goosecoid homebox 2): (TS23, RNA in situ)
- Gsto1: (TS23, RNA in situ)
- Gsx1: (TS23, RNA in situ)
- Gsx2: (TS23, RNA in situ)
- Gtf2a1: (TS23, RNA in situ)
- Gtf2e1: (TS23, RNA in situ)
- Gtf2f1: (TS23, RNA in situ)
- Gtf2f2: (TS23, RNA in situ)
- Gtf2h3 (general transcription factor IIH, polypeptide 3): (TS23, RNA in situ)
- Gtf2ird1: (TS23, RNA in situ)
- Gtf3a: (TS23, RNA in situ)
- Gtf3c1: (TS23, RNA in situ)
- H2-D1: (TS23, RNA in situ)
- Hand2: (TS23, RNA in situ)
- Hbp1: (TS23, RNA in situ)
- Hdgf: (TS23, RNA in situ)
- Hes1: (TS23, RNA in situ)
- Hes3: (TS23, RNA in situ)
- Hes5: (TS23, RNA in situ)
- Hes6: (TS23, RNA in situ)
- Heyl: (TS23, RNA in situ)
- Hhex: (TS23, RNA in situ)
- Hic1: (TS23, RNA in situ)
- Hic2: (TS23, RNA in situ)
- Hif1a: (TS23, RNA in situ)
- Hif3a: (TS23, RNA in situ)
- Hivep1: (TS23, RNA in situ)
- Hivep3: (TS23, RNA in situ)
- Hmbox1: (TS23, RNA in situ)
- Hmga1: (TS23, RNA in situ)
- Hmga2: (TS23, RNA in situ)
- Hmgb1: (TS23, RNA in situ)
- Hmgb2 (high mobility group box 2): (TS23, RNA in situ)
- Hmgn1: (TS23, RNA in situ)
- Hmgn2: (TS23, RNA in situ)
- Hmgn5: (TS23, RNA in situ)
- Hmgxb3: (TS23, RNA in situ)
- Hmx2: (TS23, RNA in situ)
- Hmx3: (TS23, RNA in situ)
- Hnf1a: (TS23, RNA in situ)
- Hnrnpm (heterogeneous nuclear ribonucleoprotein M): (TS23, RNA in situ)
- Homer2: (TS23, RNA in situ)
- Hoxa10: (TS23, RNA in situ)
- Hoxa11: (TS23, RNA in situ)
- Hoxa11os: (TS23, RNA in situ)
- Hoxa2: (TS23, RNA in situ)
- Hoxa3: (TS23, RNA in situ)
- Hoxa6: (TS23, RNA in situ)
- Hoxa7: (TS23, RNA in situ)
- Hoxb4: (TS23, RNA in situ)
- Hoxb6: (TS23, RNA in situ)
- Hoxb7: (TS23, RNA in situ)
- Hoxb8: (TS23, RNA in situ)
- Hoxc10 (homeobox C10): (TS23, RNA in situ)
- Hoxc6: (TS23, RNA in situ)
- Hoxc8: (TS23, RNA in situ)
- Hoxc9: (TS23, RNA in situ)
- Hoxd10: (TS23, RNA in situ)
- Hoxd11: (TS23, RNA in situ)
- Hoxd9: (TS23, RNA in situ)
- Hsf1: (TS23, RNA in situ)
- Hspa4: (TS23, RNA in situ)
- Id2: (TS23, RNA in situ)
- Ifitm3 (interferon induced transmembrane protein 3): (TS23, RNA in situ)
- Ift54: (TS23, RNA in situ)
- Igbp1: (TS23, RNA in situ)
- Ikbkb (inhibitor of kappaB kinase beta): (TS23, RNA in situ)
- Ikbkg: (TS23, RNA in situ)
- Ikzf3: (TS23, RNA in situ)
- Ikzf4: (TS23, RNA in situ)
- Ikzf5: (TS23, RNA in situ)
- Ilf3: (TS23, RNA in situ)
- Ing2: (TS23, RNA in situ)
- Ing3: (TS23, RNA in situ)
- Ints12: (TS23, RNA in situ)
- Irf1: (TS23, RNA in situ)
- Irf3: (TS23, RNA in situ)
- Irf6: (TS23, RNA in situ)
- Irx2: (TS23, RNA in situ)
- Itpr1: (TS23, RNA in situ)
- Itpripl2: (TS23, RNA in situ)
- Jade1: (TS23, RNA in situ)
- Jag1: (TS23, RNA in situ)
- Jak1: (TS23, RNA in situ)
- Jarid2: (TS23, RNA in situ)
- Kat2a: (TS23, RNA in situ)
- Kat2b: (TS23, RNA in situ)
- Kat6a: (TS23, RNA in situ)
- Kat6b: (TS23, RNA in situ)
- Kat7: (TS23, RNA in situ)
- Kbtbd11: (TS23, RNA in situ)
- Kbtbd3: (TS23, RNA in situ)
- Kbtbd8 (kelch repeat and BTB (POZ) domain containing 8): (TS23, RNA in situ)
- Kdelr1: (TS23, RNA in situ)
- Kdm2b: (TS23, RNA in situ)
- Kdm4a: (TS23, RNA in situ)
- Kdm4c: (TS23, RNA in situ)
- Kdm5a: (TS23, RNA in situ)
- Kdm5b: (TS23, RNA in situ)
- Kdm5d (lysine demethylase 5D): (TS23, RNA in situ)
- Khdrbs3: (TS23, RNA in situ)
- Kif1b (kinesin family member 1B): (TS23, RNA in situ)
- Kitl: (TS23, RNA in situ)
- Klf13: (TS23, RNA in situ)
- Klf16: (TS23, RNA in situ)
- Klf3: (TS23, RNA in situ)
- Klf7: (TS23, RNA in situ)
- Klf9 (Kruppel-like transcription factor 9): (TS23, RNA in situ)
- Klhl12: (TS23, RNA in situ)
- Klhl21: (TS23, RNA in situ)
- Klhl26: (TS23, RNA in situ)
- Klhl42: (TS23, RNA in situ)
- Kmt2a: (TS23, RNA in situ)
- Kmt2c: (TS23, RNA in situ)
- Kmt5b: (TS23, RNA in situ)
- Krabd3: (TS23, RNA in situ)
- L3mbtl1: (TS23, RNA in situ)
- Lamtor3: (TS23, RNA in situ)
- Lasp1: (TS23, RNA in situ)
- Lcor: (TS23, RNA in situ)
- Lfng: (TS23, RNA in situ)
- Lhx1: (TS23, RNA in situ)
- Lhx2: (TS23, RNA in situ)
- Limk2: (TS23, RNA in situ)
- Lims1: (TS23, RNA in situ)
- Litaf: (TS23, RNA in situ)
- Llgl1: (TS23, RNA in situ)
- Lmo4: (TS23, RNA in situ)
- Lmo7: (TS23, RNA in situ)
- Lmx1a: (TS23, RNA in situ)
- Lpar1: (TS23, RNA in situ)
- Lrp1: (TS23, RNA in situ)
- Lrp10 (low-density lipoprotein receptor-related protein 10): (TS23, RNA in situ)
- Lrp4: (TS23, RNA in situ)
- Lrp5: (TS23, RNA in situ)
- Lrpap1: (TS23, RNA in situ)
- Lsr: (TS23, RNA in situ)
- Ltbp1: (TS23, RNA in situ)
- Ltn1: (TS23, RNA in situ)
- Lyl1: (TS23, RNA in situ)
- M6pr: (TS23, RNA in situ)
- Macroh2a2: (TS23, RNA in situ)
- Macroh2a3: (TS23, RNA in situ)
- Mad2l1: (TS23, RNA in situ)
- Maff: (TS23, RNA in situ)
- Mafg: (TS23, RNA in situ)
- Maml1: (TS23, RNA in situ)
- Maml3: (TS23, RNA in situ)
- Man1a2: (TS23, RNA in situ)
- Map2k2: (TS23, RNA in situ)
- Map2k7: (TS23, RNA in situ)
- Map3k12: (TS23, RNA in situ)
- Map3k4: (TS23, RNA in situ)
- Map4k2: (TS23, RNA in situ)
- Map4k3: (TS23, RNA in situ)
- Map7: (TS23, RNA in situ)
- Mapk1: (TS23, RNA in situ)
- Mapk4: (TS23, RNA in situ)
- Mapk8ip3: (TS23, RNA in situ)
- Maz: (TS23, RNA in situ)
- Mbd1: (TS23, RNA in situ)
- Mbnl3: (TS23, RNA in situ)
- Mbtps1: (TS23, RNA in situ)
- Mcrs1: (TS23, RNA in situ)
- Mdk (midkine): (TS23, RNA in situ)
- Mdm2: (TS23, RNA in situ)
- Mecom: (TS23, RNA in situ)
- Med14: (TS23, RNA in situ)
- Med17: (TS23, RNA in situ)
- Med23: (TS23, RNA in situ)
- Med24 (mediator complex subunit 24): (TS23, RNA in situ)
- Med27: (TS23, RNA in situ)
- Med4 (mediator complex subunit 4): (TS23, RNA in situ)
- Med6: (TS23, RNA in situ)
- Mef2a: (TS23, RNA in situ)
- Mef2d (myocyte enhancer factor 2D): (TS23, RNA in situ)
- Mefv: (TS23, RNA in situ)
- Meiosin: (TS23, RNA in situ)
- Meis1: (TS23, RNA in situ)
- Meis2: (TS23, RNA in situ)
- Mesp2: (TS23, RNA in situ)
- Met: (TS23, RNA in situ)
- Mettl3: (TS23, RNA in situ)
- Mfge8: (TS23, RNA in situ)
- Mga: (TS23, RNA in situ)
- Mgrn1: (TS23, RNA in situ)
- Mid1: (TS23, RNA in situ)
- Mid2: (TS23, RNA in situ)
- Mier3: (TS23, RNA in situ)
- Mki67: (TS23, RNA in situ)
- Mknk2: (TS23, RNA in situ)
- Mkrn2 (makorin, ring finger protein, 2): (TS23, RNA in situ)
- Mkx: (TS23, RNA in situ)
- Mllt6: (TS23, RNA in situ)
- Morc4: (TS23, RNA in situ)
- Morf4l1: (TS23, RNA in situ)
- Morf4l2: (TS23, RNA in situ)
- Mrps17: (TS23, RNA in situ)
- Mrtfb: (TS23, RNA in situ)
- Ms4a6b: (TS23, RNA in situ)
- Msrb1: (TS23, RNA in situ)
- Msx1: (TS23, RNA in situ)
- Msx2: (TS23, RNA in situ)
- Mta2: (TS23, RNA in situ)
- Mtdh: (TS23, RNA in situ)
- Mterf3: (TS23, RNA in situ)
- Mtf2: (TS23, RNA in situ)
- Mxd1: (TS23, RNA in situ)
- Mxd3: (TS23, RNA in situ)
- Mybbp1a: (TS23, RNA in situ)
- Mybl2 (Myb proto-oncogene like 2): (TS23, RNA in situ)
- Myc: (TS23, RNA in situ)
- Mycl: (TS23, RNA in situ)
- Mycn: (TS23, RNA in situ)
- Myo5b: (TS23, RNA in situ)
- Myog: (TS23, RNA in situ)
- Myt1l: (TS23, RNA in situ)
- Nab1: (TS23, RNA in situ)
- Naip6 (NLR family, apoptosis inhibitory protein 6): (TS23, RNA in situ)
- Nbn: (TS23, RNA in situ)
- Ncoa1: (TS23, RNA in situ)
- Ncoa2: (TS23, RNA in situ)
- Ncoa3: (TS23, RNA in situ)
- Ncor1: (TS23, RNA in situ)
- Ncstn: (TS23, RNA in situ)
- Ndrg2: (TS23, RNA in situ)
- Nelfa: (TS23, RNA in situ)
- Neurod6: (TS23, RNA in situ)
- Neurog1: (TS23, RNA in situ)
- Nfatc2: (TS23, RNA in situ)
- Nfatc3: (TS23, RNA in situ)
- Nfatc4: (TS23, RNA in situ)
- Nfe2l1: (TS23, RNA in situ)
- Nfia: (TS23, RNA in situ)
- Nfib (nuclear factor I/B): (TS23, RNA in situ)
- Nfic: (TS23, RNA in situ)
- Nfix: (TS23, RNA in situ)
- Nfkb2: (TS23, RNA in situ)
- Nfkbia: (TS23, RNA in situ)
- Nfkbie: (TS23, RNA in situ)
- Nfyb: (TS23, RNA in situ)
- Ngfr: (TS23, RNA in situ)
- Nherf1: (TS23, RNA in situ)
- Nhlh1: (TS23, RNA in situ)
- Ninj1: (TS23, RNA in situ)
- Nisch: (TS23, RNA in situ)
- Nkd2: (TS23, RNA in situ)
- Nkx2-6: (TS23, RNA in situ)
- Nptxr: (TS23, RNA in situ)
- Nr1h3: (TS23, RNA in situ)
- Nr1i2: (TS23, RNA in situ)
- Nr2c1: (TS23, RNA in situ)
- Nr2f2: (TS23, RNA in situ)
- Nr2f6: (TS23, RNA in situ)
- Nr4a1: (TS23, RNA in situ)
- Nr4a2: (TS23, RNA in situ)
- Nrf1: (TS23, RNA in situ)
- Nrip1: (TS23, RNA in situ)
- Nrp1: (TS23, RNA in situ)
- Nsd1: (TS23, RNA in situ)
- Nsd2: (TS23, RNA in situ)
- Ntf3: (TS23, RNA in situ)
- Ntn3: (TS23, RNA in situ)
- Ntrk1: (TS23, RNA in situ)
- Ntrk2: (TS23, RNA in situ)
- Numb: (TS23, RNA in situ)
- Nxph3: (TS23, RNA in situ)
- Ogfrl1 (opioid growth factor receptor-like 1): (TS23, RNA in situ)
- Olig3: (TS23, RNA in situ)
- Onecut1: (TS23, RNA in situ)
- Onecut2: (TS23, RNA in situ)
- Osr1: (TS23, RNA in situ)
- Osr2: (TS23, RNA in situ)
- Ovol2: (TS23, RNA in situ)
- Oxnad1: (TS23, RNA in situ)
- Paf1: (TS23, RNA in situ)
- Pax8: (TS23, RNA in situ)
- Pax9: (TS23, RNA in situ)
- Pbx1: (TS23, RNA in situ)
- Pbx3: (TS23, RNA in situ)

Structure: female associated reproductive structure
Identifier: EMAPA:28540
Parent terms: part of female reproductive system
Child terms with annotated genes: mesovarium (12); Mullerian tubercle (3); genital tubercle of female (139)
